MEOX1 (mesenchyme homeobox 1)
Homo sapiens, ChEA3 tissue library, osteoblast

Content: genes co-expressed with the factor in samples of this tissue

Co-expressed genes (300):
PPIF, CXCL10, RASSF10, AAMP, PIM2, CXCL5, ARSI, IRAK2, GFPT2, CCL2, DAXX, EIF4A1, STX5, TRIM21, CREB3L4, AEN, PIK3CD, IL20, UBB, ILF2, SINHCAF, PRMT1, MRPS2, DDX56, RP11-736N17.11,
DDX28, PIANP, SENP3, TUFM, GEMIN4, MCRS1, UQCRC1, PMPCA, OAS2, IL1A, YJU2, PPIA, NELFCD, EFNA1, PRMT5, ANO7L1, USP18, SDHA, PPP1CA, SLC35F2, CLP1, MRPL49, FKBPL, ERI3, GOT2,
PSMD13, PUF60, IFIT1, RSAD2, KCTD14, CXCL3, GCK, ZCCHC12, ETV4, TNIP1, KANSL2, NIPSNAP1, GTF3C5, MX1, PTMA, IL11, NIP7, RPUSD2, PHB2, ATP5F1B, QARS, HNRNPC, EFTUD2, NLE1, EMD,
PSMD3, MACROH2A2, RIGI, RBM4, GAPDH, PDCD2L, RPL4, HASPIN, HMGA1, SNX17, NKX2-6, PKM, EEF1A1, CCL8, SUV39H1, CNP, TOE1, RUVBL2, CSTF1, HADH, RTCB, IL24, COPS6, IFRD2, NXT1,
POC1A, DIABLO, DHRS13, SNRNP40, IDO1, PRPF6, TBL3, RANGAP1, PPP2R5D, WRAP53, NUP93, TARBP2, APEX1, CYP2S1, RPS6KA1, ABT1, ELAC2, CCT3, DHX30, ERAL1, GBP5, PRPF19, EIF4A3, NOB1, HSPBP1,
APEX2, HES7, CCT4, YWHAE, IP6K1, ASMTL, GPS1, STOX1, DDX23, EEF1G, POU2F2, DERL3, CCT7, UGT3A2, PPP5C, RAE1, RP11-529H20.3, FAM131C, ART5, FOXA3, JMJD7, VGF, DCTN2, GRWD1, RUVBL1,
GFRA3, GART, FKBP4, FPR1, SF3A3, POLD2, SHKBP1, UBE2C, XRCC6, GRK6, LGALS1, IL6, EIF4A1P10, SLC38A3, KCTD17, PSMB5, SAP30BP, HDGF, MACROH2A1, KATNB1, FARSA, STIP1, MRM3, PA2G4, LSM4,
SMARCB1, NIF3L1, NRGN, OAS1, RPL7A, TUBB4A, PLSCR1, PES1, FASTKD4, CD83, YWHAQ, MCAT, MCM2, OTUB1, MCM5, RHBDL3, TRAP1, POLR2C, NELFE, RAB34, PSME1, MRPL38, NCAPH, CDCA4, PADI3,
UBE2I, SNRPB, SLC25A5, THOP1, USP39, RP11-544M22.13, PTGES2, NUP85, FCMR, HDAC1, SLC43A3, INPP5J, KIF22, GRM2, GLOD4, RASGEF1C, NDUFV1, GPR3, MCM7, DHPS, RACK1, PXDNL, KYAT1, POLE3, CEP72,
EIF3D, GTPBP6, AURKB, EXOSC2, TSFM, EMID1, OR7E11P, CDK4, HMMR, CCDC86, SH3BP1, ECHS1, IFIT3, DRG2, EBI3, RP11-5P18.10, VPS72, EIF5A, ADSL, OAS3, NPRL2, DRD2, CAMK2N2, PSMD2, RPA1,
XXBAC-BPG181B23.6, HERC6, FMNL1, WDR46, NSFL1C, GATC, UTP18, IL1B, NAT14, NRM, RPL18, DDX39A, PRDX2, MRTO4, MT1A, POLDIP2, UTP4, SLC19A1, SALL2, LCE1F, GINS4, GPANK1, SPINDOC, CCNB1, ACOD1,
MAEA, COPZ1, JPT2, ADPRS, TUBB4B, MT1F, CHMP1A, DEFA9P, SP110, XAB2, PLEK2, HNRNPL, POLE2, CCT2, KLHDC3, GPN1, DNTTIP1, SZRD1, CDIPTOSP, AHCY, MTCH1, RP11-1094M14.7, FANCG, NSDHL, PLS1
